Organism: Mus musculus
Source: miEAA, GO Annotations indirect mature

microRNAs (35):
- mmu-miR-429-3p
- mmu-miR-466l-3p
- mmu-miR-374b-5p
- mmu-miR-466c-3p
- mmu-miR-344e-3p
- mmu-miR-374c-5p
- mmu-miR-466o-3p
- mmu-miR-466f-3p
- mmu-miR-466e-3p
- mmu-miR-669f-3p
- mmu-miR-1b-5p
- mmu-miR-467f
- mmu-miR-590-3p
- mmu-miR-466p-3p
- mmu-miR-200b-3p
- mmu-miR-329-3p
- mmu-miR-410-3p
- mmu-miR-122-5p
- mmu-miR-297b-3p
- mmu-miR-344d-3p
- mmu-miR-466d-3p
- mmu-miR-743a-3p
- mmu-miR-466i-3p
- mmu-miR-466m-3p
- mmu-miR-362-3p
- mmu-miR-215-5p
- mmu-miR-743b-3p
- mmu-miR-466a-3p
- mmu-miR-200c-3p
- mmu-miR-466b-3p
- mmu-miR-369-3p
- mmu-miR-425-5p
- mmu-miR-1839-3p
- mmu-miR-467g
- mmu-miR-192-5p

microRNA set: chromosome condensation (GO:0030261)
